18537972-TableS4
Homo sapiens, Harmonizome dataset GeneSigDB Published Gene Signatures

Study: PMID:18537972
Link: http://genesigdb.org/genesigdb/signaturedetail.jsp?signatureId=18537972-TableS4
Set type: PubMedID
Association: gene-PubMedID associations by PubMedID of publication reporting gene signature
Measurement: association by data aggregation

Genes (631):
ACACB, ACOX1, ACTL7B, ACTN2, ADA2, ADAM28, ADAM30, ADCYAP1R1, ADGRA2, ADGRE5, ADGRL2, ADH6, ADRA1D, AGAP2, AGTR2, AGXT, AKAP4, AKR1C2, ALDH8A1, ANKEF1, AP2A2, AP3B1, APOBEC3A, APOL6, APRT,
AQP2, ARHGAP11A, ARID4B, ARIH2, ARL6IP4, ASAH1, ASH2L, ASMT, ASPH, ASPM, ATF7IP, ATP2A1, ATP2C2, ATP5MC3, ATP5PO, ATXN7L1, B9D2, BACH2, BCKDK, BCL7A, BFAR, BGN, BICC1, BICD1, BMAL2,
BORCS6, BPNT2, BRD2, BRDT, BRINP1, BSN, C9, CABP1, CACYBP, CAMK2G, CAND1, CARD9, CARTPT, CBX5, CCDC28B, CCDC40, CCDC70, CCL21, CD177, CDC27, CDC42, CDC6, CDH17, CDH9, CDK16,
CDX4, CEND1, CEP162, CFLAR, CFTR, CHAF1A, CHCHD3, CHRM4, CIITA, CISH, CIZ1, CLBA1, CLCA4, CLCN3, CLCN7, CLEC3B, CNGB1, CNTN6, COA7, COG5, COL11A2, COL13A1, COL17A1, CORO2B, COX5A,
COX7B, CPA4, CPNE6, CRABP2, CRISPLD2, CRX, CSNK1A1, CTBP2, CXCL11, CXCL5, CYB561, CYP11B2, CYP2A13, CYP2E1, CYP3A5, CYP46A1, DCAF8, DDR2, DDX39A, DEDD, DHRS2, DHX57, DHX9, DLAT, DLG1,
DLX6, DMP1, DMPK, DNAAF11, DNAJA1, DOCK9, DSCAM, DTNA, DUSP21, DYRK3, DZIP1, DZIP3, EBAG9, EDC3, EFNA1, EFNA5, EGF, EGR4, ELK3, ELK4, ELOB, ENAH, ENGASE, ENSA, ENTPD3,
ERCC6, ERCC6L, ERGIC2, ESF1, ESRRG, EXOC5, EXOSC1, EXOSC7, EYA4, F12, F2, FAIM, FAM149A, FASTK, FBXW4, FCN3, FGF20, FKBP1A, FLOT1, FLRT1, FLT1, FN1, FOXA2, FOXC2, FTCD,
FXYD5, FXYD7, GAN, GDAP2, GGA3, GIT1, GLDC, GLO1, GLP1R, GNLY, GNRHR, GOLGB1, GPATCH8, GPS1, GRAMD1B, GTPBP4, GYS2, H3C1, H4C5, H6PD, HDAC6, HIBCH, HLA-DQB1, HLA-E, HMGCL,
HMGCS1, HNRNPC, HNRNPDL, HOOK1, HOXA5, HOXB5, HP1BP3, HRC, HRG, HS2ST1, HSD17B6, HSPE1, HTRA2, HUWE1, ICAM5, ICMT, IFT25, IGFBP5, IGLC2, IGLJ3, IGLV3-25, IKBKG, IKZF1, IL11, IL12A,
IL1A, IL21, ILF3, ING1, INPPL1, INVS, IPO7, IQCE, IRGQ, IRS4, ISCA1, ITFG2, ITGAE, ITSN1, ITSN2, JAK3, JAM2, KAT5, KATNBL1, KBTBD4, KCNJ13, KCNJ14, KCNMA1, KCNQ4, KDM4B,
KDM4C, KDM6B, KIAA1614, KIF18A, KIF3B, KIR2DS4, KLHL1, KLHL18, KLHL27, KLHL5, KNG1, KPNA1, KPNB1, KRT32, KRT6A, L3MBTL1, LAT, LCAT, LETM1, LMAN1L, LMNB1, LPAL2, LRCH1, LRP4, LRRC47,
LSM12, LSM14A, LSR, LYPD1, LYRM9, LYVE1, LZTS1, MACF1, MACROH2A2, MAGIX, MAK, MAPK8IP3, MAPRE3, MAPT, MATR3, MBD2, MCAM, MCF2L-AS1, MCUB, MEAK7, MED1, MELK, METTL22, MEX3C, MGAT2,
MIA3, MIEF1, MINK1, MIOS, MIR548N, MMP20, MMP24, MOG, MRPL13, MRPL17, MRPL20, MRPL34, MRPS15, MRPS28, MS4A6A, MST1, MTAP, MTCL2, MTHFD2, MTMR2, MTPAP, MUC3A, MXRA7, MYB, MYCLP1,
MYCT1, MYH14, MYL11, MYL3, MYT1, N4BP2L1, NACA4P, NAT8, NBPF20, NCAPH, NCBP1, NCKAP1L, NCR3, NDUFAF3, NDUFAF5, NEFL, NET1, NFIB, NKIRAS2, NNT, NOL7, NOL8, NOP16, NOS3, NPC1L1,
NPY5R, NR3C1, NRSN2, NT5DC3, NTRK2, NUDT18, NUPR1, NYNRIN, OAZ1, OGN, OPA3, OR2H2, ORC2, OTOF, OVOL1, P2RX1, P2RX2, PAK2, PAK5, PAK6, PAM, PAPPA, PBXIP1, PCDHA9, PCLO,
PCSK5, PCSK7, PDCD5, PDK1, PDK4, PDLIM3, PDLIM4, PDSS1, PFDN4, PHC2, PHF20, PID1, PIGO, PIGZ, PIK3R1, PIN1, PIP5K1C, PLCH1, PLEKHA8, PML, PNLIP, PNLIPRP1, POF1B, POLD2, PPP1R9A,
PPP2R1B, PPP5C, PRIM2, PRKD3, PRMT2, PRPSAP1, PRRC1, PRSS8, PRYP4, PSCA, PSG3, PSMC3, PSMD14, PSMD3, PSMD5, PTH, PTOV1, PTPRJ, PVR, RAB14, RAB6B, RABEP1, RACGAP1, RAG2, RAI1,
RANBP17, RARA, RASAL1, RASSF1, RBM22, RELA, RFC1, RFC2, RFPL3S, RGS11, RGS13, RGS5, RIC8A, RMND5A, RMND5B, RNF41, RNF44, RPA1, RPL27, RRP7A, RS1, RSF1, RSPH6A, RTL8A, RWDD1,
RXRB, S100A10, S100A3, S100A4, SAA3P, SAFB, SATB1, SCAND1, SEC14L1, SEC14L6, SEL1L, SEMA4F, SEMA6A, SENP6, SERPINB9, SET, SETD2, SETD3, SFTPA2, SFTPC, SGCB, SGSM2, SH2D3A, SH3PXD2A, SHFL,
SHOX2, SIPA1L3, SKIL, SKP1, SKP2, SLAMF1, SLBP, SLC18A1, SLC19A1, SLC1A5, SLC20A2, SLC22A2, SLC24A1, SLC25A44, SLC27A2, SLC27A3, SLC35E1, SLC35H1, SLC5A7, SLC6A1, SLC6A2, SLC6A20, SLC7A2, SLCO1A2, SLIRP,
SLN, SMC1A, SMC3, SMPD1, SMR3B, SNAP29, SND1, SNRPA1, SNRPD3, SNX3, SOCS1, SOHLH2, SOS2, SOSTDC1, SOX18, SPAG1, SPAG11B, SPAG6, SPDL1, SPOCK3, SPRED2, SPTBN5, SPTLC3, SPTSSA, SRCAP,
SRD5A1, SRF, SRRM1, SRSF10, SSBP1, SSTR1, SSTR2, ST3GAL6, STAG1, STAG3L4, STIP1, STK38, STX5, SUB1, SUCLG1, SUMO2, SUMO3, SUMO4, SUPT20H, SUPT3H, SYDE1, SYNE3, SYNGR1, SYT12, TACR1,
TAF6L, TAF9, TARDBP, TATDN2, TBC1D5, TBC1D9B, TBXAS1, TCAP, TEX12, TEX261, TFF3, THEMIS2, THOC5, TIMM23, TLX1, TM9SF4, TMEM120B, TMEM204, TMEM59L, TMX4, TNFAIP1, TNP2, TNPO3, TOX3, TP63,
TPI1, TPP1, TPT1, TRA2A, TRA2B, TRAFD1, TRIM23, TRIM66, TRIM9, TRPC4AP, TRPV4, TSBP1, TSC2, TSFM, TSPAN31, TSPOAP1, TTPAL, TUBG2, TUG1, TXK, U2AF2, UBE3A, UBXN7, UCP1, UGT1A1,
UGT2A1, UGT8, UIMC1, UNC13A, USH1C, VBP1, VPS50, WASL, WDR1, WHR1B, WIPF2, WIZ, WNT10B, XCR1, YOD1, ZBTB38, ZCCHC10, ZFP2, ZIC3, ZKSCAN4, ZNF124, ZNF236, ZNF281, ZNF335, ZNF423,
ZNF44, ZNF473, ZNF506, ZNF711, ZNRF4, ZSCAN9
